# XPO4

Organism: Homo sapiens
Source: miEAA, NPInter mature

microRNAs (24):
hsa-miR-484, hsa-miR-15a-3p, hsa-miR-15b-3p, hsa-miR-548i, hsa-miR-3155a, hsa-miR-146b-5p, hsa-miR-16-1-3p, hsa-miR-548a-5p, hsa-miR-148b-3p, hsa-miR-152-3p, hsa-miR-365b-3p, hsa-miR-195-3p, hsa-miR-517c-3p, hsa-miR-503-5p, hsa-miR-877-3p, hsa-miR-148a-3p, hsa-miR-646, hsa-miR-146a-3p, hsa-miR-365a-3p, hsa-miR-6838-5p, hsa-miR-137-3p, hsa-miR-497-3p, hsa-miR-424-3p, hsa-miR-3159
